GO term: phosphoglucomutase activity
Species: Xenopus laevis
Database: Gene Ontology annotations
Description: Catalysis of the reaction: alpha-D-glucose 1-phosphate = alpha-D-glucose 6-phosphate.
Identifier: GO:0004614
Parent terms: is a intramolecular phosphotransferase activity
Aspect: molecular function
Evidence codes: IEA electronic annotation

Genes annotated directly (2):
- pgm1.L (phosphoglucomutase 1 L homeolog): enables, IEA
- pgm1.S (phosphoglucomutase 1 S homeolog): enables, IEA
